# sebocystomatosis

Organism: Homo sapiens
Source: GenCC gene-disease validity submissions

Genes (1):
- KRT17 (keratin 17): strong (autosomal dominant, Genomics England PanelApp); strong (autosomal dominant, Labcorp Genetics (formerly Invitae)) PMID:9008238 PMID:9767294; supportive (autosomal dominant, Orphanet) PMID:26165312; definitive (autosomal dominant, G2P) PMID:9008238; 1 more

Identifier: MONDO:0008485
